Organism: Schizosaccharomyces pombe
Source: PomBase single-locus phenotype annotations

Genes whose perturbation gives this phenotype (5):
- cnx1 (calnexin Cnx1): cnx1-mini (partial_amino_acid_deletion, Not assayed or wild type, Substance quantification) PMID:25803873
- gpa2 (heterotrimeric G protein alpha-2 subunit Gpa2): gpa2-R176H (amino_acid_mutation, Not assayed or wild type, microscopy) PMID:19266076
- phx1 (DNA-binding transcription factor, stationary phase-specific Phx1): phx1delta (deletion, Substance quantification) PMID:25102102
- ppr2 (PPR repeat-containing protein Ppr2): ppr2delta (deletion, Flow cytometry data) PMID:38499131
- rpb9 (DNA-directed RNA polymerase II core subunit Rpb9): rpb9delta (deletion, microscopy) PMID:35618649

Phenotype: increased cellular reactive oxygen species level in stationary phase
A cell phenotype in which the amount of reactive oxygen species (ROS) measured in a cell is higher than normal when the population in which the cell is found is in stationary phase.
Identifier: FYPO:0004164
Synonyms: increased cellular ROS level in stationary phase
Parent terms: is a altered cellular reactive oxygen species level
